# Inositol Phosphate Metabolism

Organism: Mus musculus
Source: SMPDB, Enrichment Map gene sets
Note: members projected from human orthologs

Genes (8):
Ip6k1, Bpnt2, Isyna1, Ppip5k1, Nudt3, Ipmk, Impa1, Synj1

Identifier: SMP0087496
